GO term: regulation of entry of bacterium into host cell
Species: Bos taurus
Database: Gene Ontology annotations
Description: Any process that modulates the frequency, rate or extent of entry of bacterium into host cell.
Identifier: GO:2000535
Synonyms: regulation of bacterial entry into host cell; regulation of invasion of bacteria into host cell
Parent terms: is a modulation by symbiont of entry into host
Regulates: regulates entry of bacterium into host cell
Aspect: biological process
Evidence codes: IEA electronic annotation

Genes annotated directly (3):
- CXCL8 (C-X-C motif chemokine ligand 8): involved in, IEA
- EXOC2 (exocyst complex component 2): involved in, IEA
- FUCA2 (alpha-L-fucosidase 2): involved in, IEA
